Relations of Homo sapiens PGA3 in curated interaction databases, through Pathway Commons

PGA3 interacts with RMND1 (BioGRID) [PMID 33961781].